JUND_MCF-7_hg19_2
Homo sapiens, Harmonizome dataset ENCODE Transcription Factor Binding Site Profiles

Set type: transcription factor binding site profile
Association: gene-transcription factor binding site profile associations by binding of transcription factor near transcription start site of gene in cell line
Measurement: transcription factor DNA-binding by ChIP-seq

Genes (290):
SLC39A6, SYTL5, FAM174C, POLR1G, BATF, KRTAP3-1, PLS1, CCNI, SLC25A45, FAM53C, TANK, ESYT3, MOB4, MT2A, RBPJ, AAGAB, WDR31, ANLN, MIR3926-1, TAGLN2, ADIPOR1, UGT1A6, USP3, KAT6A, LY6D,
SLC37A3, SH2D3A, CALHM3, NFATC4, IST1, RAB24, KCNJ4, HCFC1R1, COQ8B, SHTN1, SHISA9, MIR155, EIF3B, H2AC6, BCL3, UQCRC2, MIR3193, UNC13D, SULT2B1, RNF223, IKBKG, MIR4648, ODAM, KLHL41, TGFBR2,
MIR375, MIR4761, ZNF341, BCAR1, KLK6, MIR548AD, WASF2, VANGL2, TPD52L1, GADD45A, SEMA3B, LSR, SNORA11B, WWOX, SSBP2, GABPB1-IT1, EPS15, FOXO3, ETV2, SLC35E2A, ANKRD22, ETFA, MATCAP2, H4C5, GABPB1,
MYO6, ANXA3, SYT8, INF2, MRPL46, KIF16B, CITED2, IFRD1, KRT8, UBALD1, SYT7, MPV17, ELF1, SIGLEC5, FLCN, HABP2, VIPR1, KMT2E, DSCAM-AS1, DAPK3, KRT19, NFAT5, MIR1538, LINC01555, FUS,
MIR4530, LRRC41, BCL9L, ZNF233, NFYB, MALAT1, S100A2, GPNMB, SPATA12, TMEM205, TMEM105, NACA4P, H2BC4, ANKRD13A, CLU, PA2G4P4, PPP1R13L, KIAA0319, ABCA15P, C1QTNF6, UFL1, TACSTD2, KLHL40, SNORA17B, SMARCD2,
THOC6, LOC100130880, AHNAK, GLG1, C12orf57, HEBP2, FOSL2, FPGS, MIR4713, PRSS22, CLCN6, EPCAM, ITPKC, DKFZP434J0226, MKKS, PRKCI, CASKIN2, TUBA1C, E2F6, GARIN2, FAM184A, EEF1A2, CLTC, STAT3, GATA3,
KRT5, NR2F2, LOC652276, ARL14, CENPU, RBBP8NL, SIRT4, HEXB, UBC, MRPS11, TENT5B, SHC3, EMP3, NR1D1, CST6, EHMT1, WDR74, KLHL5, PRECSIT, FER1L4, MIR3175, RPS10P7, SRI, EWSR1, SLC5A11,
ZMYND11, SPTSSB, OVOL2, CTNNA1, TRIB1, LRATD2, PDE8A, MS4A7, SFN, ZNF219, KDSR, CDIPT, FMO9P, ARID1A, ABCA12, CDS1, KLLN, ANKRD1, MEMO1, KANSL3, ADGRF4, TJP2, MIR4505, TM4SF4, INO80C,
MIR4429, MYL12A, UQCRH, GREB1, ELF3, ELP2, RHOBTB2, TNFRSF12A, CEACAM22P, DDX59, LINC00862, SLX4IP, TFF1, RBL2, ARRDC1-AS1, CAP2, KRT18, MTHFR, DNAJC5B, MEIOB, ROPN1B, LNPEP, SNORD45B, LOC647323, PPP6R1,
ATG14, SERPINA3, CRNDE, MROH8, LMNA, H3-3B, TRIQK, PRELID1, MIR3926-2, AGAP11, ZBTB7B, AIFM1, BFSP1, MAP7D1, TJP1, ACP3, SLITRK6, ZFAND3, IQCH, PTEN, DCAF4, EFL1, MIR4492, SALL4, CDC42BPG,
PDZK1, NUCKS1, ZYX, GPR87, MACC1, VTRNA1-2, CAPS2, LDB3, SCARNA27, RDH13, PTPRE, SGMS2, DHX32, STK40, SNORA17A, TOR1AIP2, RPN2, SPINT1, SACK1G, IL38, ADGRF2P, RHBDD3, SAXO2, STAT1, KANSL1L,
PNRC1, PADI3, SLFN12, SPRED2, LSMEM1, GUCA2A, NOCT, RTN4, LNX1, TCHHL1, LAMB3, SEMA3C, MIAT, ANXA11, ISG20
